Gene list: Diffuse neonatal hemangiomatosis
Species: Homo sapiens
Database: Enrichr library Rare Diseases AutoRIF Gene Lists
Set type: genes associated with a disease
Resource: https://amp.pharm.mssm.edu/geneshot/

Genes (10):
ACD, BAD, CAST, CD1A, CD34, EIF2AK4, FOXF1, IDE, IHH, MAL
